Phenotype: histidinuria
Species: Mus musculus
Database: Mouse Genome Informatics, Mammalian Phenotype annotations of single-gene genotypes
Description: increased excretion of histidine and related imidazole metabolites in urine
Identifier: MP:0011654
Synonyms: increased urine histidine level
Parent terms: is a aminoaciduria

Genes whose perturbation gives this phenotype (1):
- Hal (histidine ammonia lyase): Hal<his>/Hal<his> PMID:15287859
